Organism: Homo sapiens
Source: ChEA3, literature ChIP-seq library
Content: genes bound by the factor in one published ChIP-seq study

Putative targets (211):
ACOT11, ACYP1, ADORA1, AGAP4, ALPI, ALS2, ARHGEF5, ARTN, ATOSB, ATP1A2, ATP1A3, BLOC1S2, C19orf48P, C1orf220, C4A, C4B, CADM3, CALCR, CAMP, CCKBR, CCN6, CCT7, CELA3A, CELA3B, CES2,
CFAP45, CHAT, CLDND2, CLEC18C, CLVS1, CNIH3, COL11A2, COL12A1, CSMD2, CYB561, DAB2IP, DCST2, DCTN1, DDR1, DIO1, DISP3, DNAH2, DNALI1, DPH2, DUOX2, EIF4E1B, ELAVL2, EPHA5, ETNK2, EXT1,
FAM86C1P, FBXO46, FEZF2, FXYD5, GABBR1, GAK, GHRHR, GNG7, GORASP1, GPR32, GPR84, GPSM3, GRIN2B, GSR, H2AC17, HAPLN2, HCG9, HEATR1, HOXA13, HS2ST1, IL11RA, IL3, ITIH1, JPH4, KCNIP2,
KCNN3, KCNS2, KIRREL1, KLK2, KNCN, LINC02598, LTN1, LY6G5C, LYPD4, MAS1, MEA1, MED6, MEOX2, MIGA2, MSTO1, MTMR11, MYO15A, MYO18A, MYOD1, MYORG, NACC1, NCAN, NCF2, NEU1, NEUROG1,
NFIX, NHLH1, NLRP3, NOS1, NPHP4, NR4A1, NRXN2, NSD3, NUP62, OR10H1, OR1I1, OR2A5, OR2H2, OR2T11, OR2T2, OR2T27, OXCT2, PAPOLG, PARP10, PCBP4, PCDH12, PCDHGA6, PCDHGB4, PDRG1, PGC,
PITRM1, PLAGL2, PPP1R1B, PPP2R5D, PRCC, PRRT1, PSG11, PSG2, PSG3, PSG4, PSG5, PSG6, PSG8, PSMB8, PSMB9, PTN, RAB3GAP2, RAB5B, RABL2A, RAMP3, RFX5, RGS8, RIN3, RNASE7, RNF112,
RPA3, RUMY1, RUNX2, S100A13, SAP30L, SCAP, SCN2B, SEMA3G, SFTA2, SGSH, SHISA4, SHPK, SIGLEC9, SLAMF8, SLC50A1, SLC5A9, SLCO2B1, SMARCD3, SNORC, SNX32, SORCS3, SPAG7, SPATC1, SPOCK1, SPRR1A,
SRA1, SSTR2, TACC2, TEDDM1, TGFBI, TMEM132E, TMEM277P, TMEM97, TNF, TNS1, TNXB, TP53TG3, TPPP3, TRAK1, TRIP13, TRPV6, TTYH2, TUB, TUFM, UBXN10, UBXN6, USF1, USP17L2, WASH2P, WASHC1,
WDR46, WHR1, XAB2, YPEL4, ZDHHC24, ZFHX2, ZHX3, ZNF274, ZNF485, ZNF558, ZNF574

Experiment (factor, PMID, method, cell type, species): MYCN 19997598 CHIPCHIP NEUROBLASTOMA HUMAN
